Leber congenital amaurosis
Homo sapiens, Enrichr library Rare Diseases AutoRIF Gene Lists

Set type: genes associated with a disease
Resource: https://amp.pharm.mssm.edu/geneshot/

Genes (108):
NPHP3, GUCA1B, RP1, CRX, REN, RPE, CA2, IMPG1, SPATA7, GUCY2D, CETN2, PRPH2, KCNJ13, LCA5, OPN1SW, NRL, CHM, AHI1, CD46, MYO7A, NOTCH1, RPE65, CACNA1F, C2, RDH12,
RPGR, GUCY2F, GUCA1A, NIN, MFRP, MERTK, ERG, MPP4, CNGA3, MAK, CRB2, AIPL1, ABCA4, DIO2, INS, CIC, CRB3, FST, GFAP, GAN, TPR, USH2A, NPHP4, PGD, PDE6B,
RDH11, NMNAT1, ROM1, PKHD1, EYS, NR2E3, CRB1, NEDD8, PDE6A, PDE6C, MKS1, RDH8, PSMD13, CNNM4, PTTG1, PATJ, LRAT, GRK1, CNGB3, CCT2, RGR, IQCB1, PNPLA6, NUB1, GNAT2,
OTX2, TULP1, PRKN, GNAT1, RS1, WDR19, RPGRIP1, MPDZ, RDH5, RHO, MKKS, NPHP1, BEST1, RPGRIP1L, CEP290, PRPH, BOK, CNGB1, GAL, COIL, POLE, RP2, PROM1, FSCN2, PRPF31,
PALS1, AIP, IMPDH1, IFT140, BAX, GAA, ALMS1, RD3
